Organism: Aspergillus nidulans FGSC A4
Source: Gene Ontology annotations
Aspect: molecular function
Evidence codes: IBA biological aspect of ancestor; IEA electronic annotation; ISO sequence orthology

Genes annotated directly (3):
- ANIA_10020 (proteasome regulatory particle base subunit RPN1): enables, IBA; IEA
- pex14 (putative peroxisomal membrane anchor protein (Pex14)): enables, IBA; ISO PMID:16978390
- sac6 (fimbrin): enables, IBA; IEA

Genes annotated directly: enables, IEA (10):
- ANIA_01462 (cytoskeletal protein-binding protein SLA1)
- ANIA_01711 (ribosome-binding protein NMD3)
- ANIA_03090 (guanine nucleotide-binding protein subunit alpha ganA)
- ANIA_05451 (ubiquitin domain-containing protein DSK2)
- ANIA_06067 (translation initiation factor eIF5)
- ANIA_06341 (coronin)
- ANIA_07030 (phosphatidylinositol-3-phosphate-binding protein BEM1)
- ANIA_08846 (SMI1/KNR4 family protein)
- ANIA_09409 (protein HGH1)
- pex13 (peroxin PEX13)

Genes annotated directly: enables, IBA (53):
ANIA_10213, ANIA_01668, ANIA_08071, ANIA_01741, creD, digA, ANIA_08822, ANIA_09405, ANIA_07501, radC, epl1, ANIA_10215, ANIA_04779, ANIA_04639, ANIA_04033, apyA, ANIA_03935, ANIA_02006, ANIA_09070, ANIA_00165, ANIA_01700, ANIA_04919, ANIA_06258, ANIA_05453, hsv2,
ANIA_08222, ANIA_07686, ANIA_00317, pex20, ANIA_02281, ANIA_02461, ANIA_02751, ANIA_05862, ANIA_03029, ANIA_01089, ANIA_11164, ANIA_04602, ANIA_03819, ANIA_06611, ANIA_01371, atg18, palF, ANIA_00056, ANIA_01448, ANIA_05892, pan1, end3, ANIA_03302, ANIA_04632, ANIA_01260,
ANIA_02148, ANIA_05950, ANIA_09105

Further genes annotated to more specific terms (107):
- AN10433
- ANIA_00244 (CORVET complex membrane-binding subunit VPS8)
- ANIA_00571 (uncharacterized protein)
- ANIA_00650 (uncharacterized protein)
- ANIA_00696 (coiled-coil domain-containing protein MAD1)
- ANIA_00809 (DNA-directed RNA polymerase II core subunit RPO21)
- ANIA_00831 (SSH4 family protein)
- ANIA_00846 (uncharacterized protein)
- ANIA_01154 (emp24/gp25L/p24 family protein)
- ANIA_01167 (uncharacterized protein)
- ANIA_01188 (U2 snRNP complex subunit CUS2)
- ANIA_01229 (putative vesicle transport v-SNARE protein Gos1)
- ANIA_01340 (polyadenylate-binding protein)
- ANIA_01341 (retromer subunit VPS29)
- ANIA_01351 (pentatricopeptide repeat protein)
- ANIA_01953 (actin-related protein ArpA)
- ANIA_01973 (v-SNARE protein VTI1)
- ANIA_01984 (putative transcription regulator BDF1)
- ANIA_02169 (syntaxin family protein)
- ANIA_02224 (retromer subunit VPS17)
- ANIA_02247 (uncharacterized protein)
- ANIA_02273 (DUF1770 domain-containing protein)
- ANIA_02278 (putative RSC complex subunit (Sth1))
- ANIA_02419 (putative plasma membrane SNARE protein (Sec9))
- ANIA_02447 (protein artE)
- ANIA_02756 (protein slaB)
- ANIA_02857 (putative PHD finger domain protein)
- ANIA_02861 (F-box/WD repeat-containing protein)
- ANIA_03034 (protein suAprgA1)
- ANIA_03148 (sporulation-specific 71 family protein)
- ANIA_03589 (dynactin subunit 2)
- ANIA_03815 (protein spaA)
- ANIA_03926 (WD40 repeat domain-containing protein)
- ANIA_04207 (AP-1 complex subunit gamma)
- ANIA_04406 (putative integral ER membrane protein Scs2)
- ANIA_04416 (SNAP receptor PEP12)
- ANIA_04417 (protein ndc1)
- ANIA_04446 (emp24/gp25L/p24 family protein)
- ANIA_04535 (F-box domain protein)
- ANIA_04551 (uncharacterized protein)
- ANIA_04804 (uncharacterized protein)
- ANIA_04876 (protein vps41)
- ANIA_04886 (Golgi transport complex subunit COG3)
- ANIA_04889 (THUMP domain-containing protein)
- ANIA_04926 (uncharacterized protein)
- ANIA_04951 (retromer subunit VPS35)
- ANIA_04963 (formin-binding protein HOF1)
- ANIA_05100 (CDC50/LEM3 family protein)
- ANIA_05127 (SNARE domain- containing protein)
- ANIA_05154 (uncharacterized protein)
- ANIA_05209 (F-box protein)
- ANIA_05215 (tRNA (34-2'-O)-methyltransferase regulator RTT10)
- ANIA_05235 (WD repeat protein)
- ANIA_05570 (protein phoW)
- ANIA_05641
- ANIA_05702 (putative 60S ribosome biogenesis protein Rrp14)
- ANIA_05705 (GOLPH3/VPS74 family protein)
- ANIA_05736 (glycosyltransferase family protein)
- ANIA_06047 (putative SNARE protein (Ufe1))
- ANIA_06086 (SCF ubiquitin ligase complex subunit HRT3)
- ANIA_06675 (putative PHD finger domain protein)
- ANIA_06868 (uncharacterized protein)
- ANIA_06893 (mRNA decapping enhancer EDC3)
- ANIA_06896 (BRCT domain protein)
- ANIA_07016 (AP-2 complex subunit alpha)
- ANIA_07048 (putative chromosome segregation protein (Pcs1))
- ANIA_07450 (putative mitochondrial respiratory complex I chaperone (Cia84))
- ANIA_07682 (AP-1 complex subunit sigma)
- ANIA_07704 (WD repeat PLAP family protein)
- ANIA_07741 (AP-2 complex subunit mu)
- ANIA_08002 (anaphase promoting complex subunit CDC16)
- ANIA_08013 (anaphase promoting complex subunit CDC23)
- ANIA_08051 (F-box domain protein)
- ANIA_08194 (emp24/gp25L/p24 family protein)
- ANIA_08488 (palmitoyltransferase YKT6)
- ANIA_08701 (Mtc5p)
- ANIA_08769 (SNAP receptor SNC2)
- ANIA_08795 (AP-1 complex subunit mu)
- ANIA_08876 (putative cell cycle checkpoint protein Rad17)
- ANIA_08909 (F-box protein)
- ANIA_09003 (uncharacterized protein)
- ANIA_09126 (putative PHD finger domain protein)
- ANIA_09413 (protein byrA)
- ANIA_09526 (t-SNARE syntaxin)
- ANIA_10225 (uncharacterized protein)
- ANIA_10537 (putative YT521-B-like splicing factor)
- aps2
- atg2 (protein atg2)
- bimA
- cpcB (guanine nucleotide-binding protein subunit beta)
- erv25
- gcnE (histone acetyltransferase GCN5)
- get1
- grrA
- mesA
- pbsA
- phb1 (prohibitin subunit PHB1)
- rgsB (protein rgsB)
- sconB
- sec16 (COPII coat assembly protein SEC16)
- sec17 (alpha-soluble NSF attachment protein SEC17)
- sfaD (G protein subunit beta)
- teaA (protein teaA)
- tif35 (translation initiation factor eIF3 core subunit g)
- tlgB (syntaxin-like protein tlgB)
- vac8 (protein anchor VAC8)
- yaf9 (YEATS domain-containing protein YAF9)

GO term: protein-macromolecule adaptor activity
An adaptor activity that brings together two or more macromolecules in contact, permitting those molecules to function in a coordinated way. The adaptor can bring together two proteins, or a protein and another macromolecule such as a lipid or a nucleic acid.
Identifier: GO:0030674
Synonyms: protein binding, bridging
Parent terms: is a molecular adaptor activity
Child terms with annotated genes: soluble NSF attachment protein activity (1); SNAP receptor activity (14); cytoskeletal adaptor activity (7); signaling adaptor activity (7); protein-membrane adaptor activity (23); ubiquitin-like protein reader activity (1); cargo adaptor activity (15); chromatin-protein adaptor activity (13); kinetochore adaptor activity (1); protein-RNA adaptor activity (7); molecular condensate scaffold activity (3); enzyme-substrate adaptor activity (18); autophagy cargo adaptor activity (2); microtubule site clamp (1)
